hsa-miR-23a-5p
Homo sapiens, DIANA-TarBase v9

Targets supported by HITS-CLIP (265):
COG3, ETF1, ALPP, SREK1, MYO1C, COPB2, SETDB1, AP1G1, ARL1, SMG7, TGFBR2, DIP2B, MCOLN3, ELF2, SEC16A, FUT8, ENSG00000285991, APLP2, MADD, SVIL, CMIP, KMT2B, GATA3, TADA2B, KNL1,
SEC22A, TUG1, ENSG00000273398, ST8SIA6, LMNB1, RARG, ASPH, CCT7, RC3H1, MYO9A, MYCBP2, PIK3C2G, SPIN1, MSL1, NDUFB11, CMKLR2, BAG6, PDS5A, KDM5A, SETD5, SRP68, CEMIP, ATRX, CEP55, SLC20A1,
TPX2, DKK1, ENSG00000285238, ESYT2, STIL, AP2B1, HEATR3, WIPF2, POLG2, SLC7A2, RHOA, ATP5F1B, REV3L, BDNF, ZDHHC17, FHIP1A, MED13, ZNF385A, CLOCK, MAP3K1, ARID2, KIF1C, AR, LRP11, DOLK,
MTMR4, NOTCH2, DNAJA1, SMG1, MRPL16, TAOK1, FN1, RUSC2, PPP1R13B, SHC1, LARP4, KPNB1, BECN1, ANKHD1, RHOB, MYL6, PRKAA1, CHCHD2, MACF1, VIRMA, LAMC1, NLGN2, CDC50A, RUVBL1, DIAPH1,
AFTPH, EIF2A, VPS54, ZFR, ITGA6, FUBP3, NCOR1, SAP130, FOSL2, GALNT6, USP47, GANAB, DENND4C, DLG5, INTS7, ARMH3, CCT5, LAPTM4B, NCOA4, KPNA6, CBLL1, DHX9, B4GALT2, PTPN9, ANKHD1-EIF4EBP3,
ARF1, SMARCB1, EIF5B, FAR1, PPP2R5D, RNF144B, TPP1, SCYL2, RAB7A, GFOD2, TMEM97, KCNC3, ARNT, NRIP1, CHD3, STIP1, FAT1, DYNC1LI2, EIF2AK4, POU2F1, PIK3CB, SLC35F5, EFEMP1, UBQLN1, SF3B3,
NUFIP2, ENSG00000290318, UBR4, KIDINS220, NPEPPS, GPX4, FHOD3, MYOF, TTF2, BLMH, PABIR2, MRPS35, CHST12, CNOT1, PCIF1, FOXP1, CAPG, USP22, CUL2, IGFBP7, GARRE1, NAPEPLD, DENND10, TRIM24, BLOC1S5-TXNDC5,
PTPN4, HMCN1, KDM5B, ANGEL1, EFR3A, CYB5R1, LIMA1, RAD51C, OSBPL11, NET1, SEMA4C, IER3, LDLRAD3, PLOD1, CDC42, CDC42BPB, VPS37A, MRPL14, FBXW5, MBD5, ECE1, STC1, TRPM7, C9orf40, EFNA5,
FNBP1, SLC25A3, CTNNAL1, TRIM28, LRCH3, SIRT1, CEP85, LSM14A, MSI1, PKP4, USP35, TCF12, MYH9, TXNDC5, PIP4K2C, PSMB2, CHD4, SRSF2, LIX1L, NR4A2, ITCH, PREX1, NDE1, PPP1R8, GPAT3,
HUWE1, PJA1, CHD1, NEMP1, NUP153, GCLM, SEPHS2, CCNT1, RNF11, SLC26A2, HIBADH, SPAG9, CCNL1, ENSG00000289694, CIBAR1, CREB3L1, RAD54L2, BCAS2, TOP2A, RHOF, TMED8, PDAP1, ENSG00000289720, HERC4, RPRD2,
LARS1, PPP3R1, RPS3, FBXO42, PSMB6, ADGRL2, KBTBD2, COPG2, ZMIZ1, PIK3CA, ATG2B, ANKIB1, SERF2, JAK1, SH3PXD2A

Targets supported by HITS-CLIP, PAR-CLIP (3):
PKM, MAT2B, MLXIP

Targets supported by PAR-CLIP (88):
ABHD10 AGFG1 AHNAK AKAP8 AKIRIN1 ANTXR2 AP3D1 ARHGAP12 ARHGEF2 ARID1A ATP2A2 ATP6V0D1 BACE2 BCL9 CAMK2G CD4 CDC25A CDK6 CSF1 CTNNB1 DNAJB12 DNAJB14 DPP8 EIF3D FAM120A
FBRSL1 FRY GOLPH3 GOLPH3L INO80D KARS1 KAT5 KDM6B KIF2A KMT2E KYAT1 LATS1 LMNB2 LRRC58 MAT2A MBD4 MT-CYB MYO19 NDC80 NFIB NFIC NR1H3 NXT2 P2RX4 PEDS1-UBE2V1
PEG10 PFAS PIEZO1 PPP6R3 PRR14 RAB21 RAD21 RBBP7 RBM27 RBM39 RFX7 RNF146 RNF44 RNPEP S100A11 SFMBT1 SMCR8 SNX8 SP1 SS18 SYNM TFRC TICRR TRIP12 UBA2
USP31 VPS26A VPS39 VPS53 YME1L1 ZBTB34 ZBTB40 ZBTB45 ZBTB7B ZEB1 ZMYND8 ZNF507 ZNF883

Targets supported by qCLASH (2):
CTSA CAVIN1
